hsa-miR-1245b-3p
Homo sapiens, Harmonizome dataset TargetScan Predicted Conserved microRNA Targets

Link: http://www.targetscan.org/cgi-bin/targetscan/vert_70/targetscan.cgi?mirg=hsa-miR-1245b-3p
Set type: microRNA
Association: target gene-microRNA associations predicted using conserved miRNA seed sequences
Measurement: association by computational motif search

Genes (285):
RSF1, NAV3, PATZ1, PFN2, MRPL49, DMTF1, PRSS23, WFDC8, CD164, DST, HMGCLL1, SPATA9, ZC3H11D, DENND5B, SPRR1B, PTGER2, CR1, CRNKL1, DCLK1, TOR1AIP1, PRELID3B, CEP63, MATR3, STAT3, SEC61B,
HYPK, NRAS, DGKA, NCMAP, PGM1, FAM91A1, CD80, MAGT1, SPRR3, ELOVL5, CCDC178, ATRN, USP27X, RBM25, TIMM8A, RBBP6, RAB9B, KLHL1, SDCCAG8, DIS3, KHSRP, AKAP5, GAP43, VGLL3, MNAT1,
SEC63, NSG2, DIP2B, ZNF503, UBE2D3, NDFIP2, TLX1NB, MOB2, NAALAD2, EFNB1, CORO1C, MACROD2, GATAD2B, KIAA0825, NECAB1, CCDC186, PLN, EGLN3, AFAP1L1, PAQR8, GALNT7, CTBP2, UBE2G1, OLIG2, TMEM33,
PCLO, INSIG2, PAIP1, NR1D2, SLC5A1, APPBP2, NAV1, NCKAP1, SOD1, LPP, ATN1, ARHGAP31, CPLX3, KCTD21, ELL, GTF3C2, ARMC8, CCDC117, SMARCA5, RUNDC3B, TMEM64, ENY2, LSAMP, TAB2, PROM2,
AP2A1, ROBO2, MBNL1, ANP32A, ICE2, FAM234B, P4HA1, ALG2, AP1AR, RBM41, COL24A1, MTMR1, TANC2, RTF1, GALNT1, CHFR, SRSF12, ZKSCAN2, ZEB2, TTI2, ARL4C, RPS6KA1, MCM9, NCOA3, SEC13,
SEMA4F, FMR1, TAPT1, CRCP, PARM1, ALG9, TDRD6, ZBTB39, HSPA12A, IRS1, USF3, MED13L, DDN, CDH22, DACT3, B3GLCT, CCNF, DNAJC21, SEMA5B, TRERF1, POGK, FAM169A, POC1B-GALNT4, GALNT4, ZNF704,
FBXL19, ZFP14, CD83, LRBA, AK2, FAM76B, NUDT4, STXBP5L, SEMA6A, SLC11A1, CDK14, SLC1A4, BCAS1, ZFAND5, NEUROG2, MDGA2, ENSA, GNB4, PDE4D, ENTPD7, CARHSP1, RALGPS1, MTDH, TMEM182, RHOQ,
PTPRD, TGFB2, MEF2C, TMEM65, TNRC6B, NEK9, GPRC5A, RANBP2, TMEM41A, ARCN1, SYNJ2, GGCX, SHB, DRC4, NUDT11, TRAF3, NKIRAS2, SLC13A1, NAA15, MYCBP, SIGLEC1, TEAD1, FOXN3, GIGYF2, RSKR,
NOVA1, HTR2C, AGPAT4, UBE2QL1, DDHD1, CRTAP, ONECUT2, ANGPT2, RIIAD1, TSHZ2, NAA25, KPNA6, RANBP17, STON1, MIGA2, LCOR, SRRM4, CDK12, ATP2B2, TXLNA, RNF8, SLC11A2, ARF3, FXR1, TLK2,
PCGF5, TMEM255A, BRIP1, ATP1B4, MMP14, CELSR2, TUBG1, FBXO41, ATP11A, NXPE3, ASIC1, KCNN3, FTO, ENAH, OTP, CXADR, TSTD2, SEC14L5, SIK2, SMAD4, TIA1, E2F3, RASD1, FUT9, MAP1A,
EPHA7, DIRAS1, FBXO45, EHF, NOL4L, IFNLR1, IGF2BP1, NFYA, NAA50, LEMD2, MED1, KATNAL1, HMGB1, SSR1, CCNT2, SHANK2, NFAT5, GDAP2, BMPR1B, NSD1, SOX6, SEPSECS, PPARGC1A, KLF13, UBASH3B,
SHISA7, SYNPO2, CREB1, MAP3K13, ACVR2B, TMEM178B, ALPK3, SCAI, SYT2, FOXK1
